Relations of Homo sapiens ADAM15 in MSigDB transcription factor motif sets, through Pathway Commons

ADAM15 has its expression controlled by ESRRA; ETS1; ETS2; FOXA1; HSF1; IRF1; JUN; KAT2B; MAZ; NFE2; NFE2L2; NHLH1; NR1H4; SOX9; SP1; SPI1; STAT1; STAT2.